AMBUNOL
Homo sapiens, Probes & Drugs

Targets (9):
- FBXO3 (F-box protein 3): biochemical pActivity 4.75
- KDM4E (lysine demethylase 4E): biochemical pActivity 4.55
- MAPK1 (mitogen-activated protein kinase 1): biochemical pActivity 4.9
- HPGD (15-hydroxyprostaglandin dehydrogenase): biochemical pActivity 4.6
- TGR: biochemical pActivity 6.4
- SMN1 (survival of motor neuron 1, telomeric): biochemical pActivity 4.45
- MAPT (microtubule associated protein tau): biochemical pActivity 4.5
- ALDH1A1 (aldehyde dehydrogenase 1 family member A1): biochemical pActivity 5.6
- HTT (huntingtin): biochemical pActivity 4.9
